# PMC4029819-pone.0098069.s006.xlsx-Sheet1-Table S5 FSS Analysis Of FOXA1 High Versus FOXA1 Low Cases In Metastases P-Value 0 01 FOXA1

Organism: Homo sapiens
Source: Enrichr library Rummagene transcription factors
Set type: gene sets mined from supplementary tables of open-access papers
Resource: https://rummagene.com/

Genes (604):
THTPA, DUS1L, PTPRR, KRTAP2-3, MFAP2, WFIKKN1, CASP9, RNF112, AKR7A2, SYNCRIP, B4GALT7, RAB40C, USP31, CADM4, SNX6, LRRC8A, MID1IP1, EMC4, DYNC2H1, TNFSF15, YPEL4, DTNB, BMI1, RAB3GAP1, TPTE2,
MAF1, NGF, CDSN, EMC6, MGMT, CYP3A43, SAYSD1, MAGED2, AVEN, GAST, SMAP1, SLC44A1, HIVEP3, FAM120B, NFIB, TCEANC2, HOXB4, KIR2DS4, GBP3, NOP10, ALG10, TTL, SGPL1, EREG, DUSP8,
TEX261, PDZRN3, CTRB1, FAM219A, ARMC2, CDKN2AIP, RWDD1, USP3, MINK1, HSPA1A, HRH3, KTI12, CAV2, CREB3L3, ATF7IP, PEAR1, MLXIPL, CAPN15, OR10H2, ROMO1, GPR135, CCL24, GTF2H1, ATF2, RALY,
GPR137, RBP1, SET, ELOB, GZMB, GNAI1, TRIP12, ERCC2, GPR142, B3GNT6, PARP4, SOWAHA, NSUN6, COL17A1, KIR3DL1, RABEPK, NET1, LIN52, KLK14, ZNG1C, KAT6B, THRAP3, ITGA2B, FHL2, SPINK7,
PDE11A, OR10H1, PHF5A, CDK5R2, ASB12, CPEB2, JPT1, SLC16A6, EIF4G3, POLR1D, DENND3, TAL1, LINGO4, SEC63, NDUFA6, LMAN2, HAP1, SHF, ISYNA1, INHBC, PBRM1, SUOX, RBPJ, PALS1, TP53I11,
ATF3, PITPNB, IL17RD, TEKT4, ENC1, PTGER3, GBP2, CALD1, UBL4B, PML, SDCCAG8, ZNG1E, ACTR1A, DUSP15, ATN1, PDGFRB, AKR7L, REPS1, DNAL1, ENPP7, DLX3, TSNAXIP1, STOX1, INPPL1, WDR54,
GTPBP1, EFHD1, POMGNT2, TBX19, OSBPL11, SPRR2E, SPRR2G, HMGN3, FAHD1, RTN4RL2, TRMT5, POLM, DNAJB6, HNRNPF, LMOD1, OR10H5, NUMA1, ZMYND10, RIOK3, UBALD2, VCP, USP34, POLG, SLC22A15, ACTR10,
CPNE3, UFM1, MAGED1, MASP2, PI4K2B, PFKFB2, H3C13, H2AC8, CNPPD1, FRG1, OBSCN, ADSS2, MTPAP, SPAST, NANOS1, SLC4A3, PDGFRA, RPUSD2, DTNBP1, ZDHHC2, TANGO2, OR8D2, NUCB2, USP28, PDPK1,
KRTAP2-1, ARL4A, TRIM39, DNER, ZNF341, GALC, H2AC4, TRAF3IP3, INA, ARRDC4, TBC1D32, EIF4B, ITGA2, LHFPL5, ARHGEF4, EIF2B4, CPT1A, MST1L, RERE, EFNB3, UGGT1, ARF3, ACOT4, BABAM2, UGP2,
APOL6, TSPAN2, CACNA1C, AGO2, DAPK2, PDPK2P, DERA, YBX2, IFNL1, THEM5, SURF4, DDX6, ERMARD, UVRAG, KIR3DL2, ASF1A, OAZ1, DUSP7, PHLPP1, PIM3, KIR2DS1, STMN2, KIR2DS2, BRWD3, BCAR1,
PLEKHM1, UMPS, MICU2, PRDM12, UBE2I, MAGEB1, SPRR2A, DCAF11, KCNQ3, ZNG1B, RRH, ZNF266, KIR2DS3, HOXB8, GRIK2, KIR2DL3, OR4D2, ITSN1, UGGT2, PSMG3, MTA3, CLDND1, VPS41, CDKN2A, DNAJC10,
ZNF2, ZNF251, CDH13, SFTPC, HYPK, HNRNPA3, B3GALT5, DDX50, FAM161B, NRSN1, ATP6V1G1, CCDC120, MKNK2, ST8SIA5, BPNT2, TERF1, OPRK1, DDN, DOCK3, NINJ1, COQ10B, WDR1, ABHD16B, SYCP1, NR6A1,
PEMT, DUSP10, RIPPLY3, TMEM259, IFNL3, ARL3, GOLPH3L, NABP2, KRTAP2-2, PTPRN, HDAC1, CXXC1, DCAF5, STYX, MST1, MRPL46, MTCL1, COTL1, UBE4A, VAC14, FAM180A, KCNIP4, PALB2, SLC35H1, LGR4,
EXOC5, ASTN2, GABRG2, CHD1, UQCR11, NECAP1, UPK3A, MMP28, KIF3B, ERH, RTN4RL1, HMGN2, SETD7, HYDIN, FBXL16, TMX1, ZSCAN18, EMID1, ZNF446, KIR2DL5A, COX16, CD244, MRPS34, ZFP28, CCR8,
CELF4, CKMT1A, TMEM245, KRTAP2-4, CDA, KLF6, SIX4, FAM174C, GBP1, FCGRT, ZNF335, P2RX6, MFSD2A, DCAF8, UBTF, SHC4, MAGEB2, CORO1C, VGF, RNF126, PRPF40B, GNG8, CDC42EP1, ZW10, LRRC73,
CPA6, FAM241A, NEK10, PITRM1, STK11, ZNG1F, GINS3, BBS5, KLHL14, TRIM34, KIR2DL5B, OR11A1, FYRD1, ZNF784, PPM1B, CCND1, ALG10B, HCRT, LPAR2, PREPL, KLRC1, RFXANK, MRM3, CORO2A, ZNF562,
DUS4L, REST, EIF1AX, ZNF438, YOD1, IFT52, KIR2DP1, ACTB, KIAA0586, SPRR2B, CCDC177, ZDHHC7, UTF1, USP10, NTRK2, PHF19, DAPK3, DNAJC7, CCK, CAMK2N1, RWDD4, ATP6V1F, MAGEB4, TPTE, TPTEP2-CSNK1E,
AFAP1, PEX19, ACSS2, PRPF6, ALG6, XRN1, ZNF561, SRSF12, KLHL3, SDCBP, ECH1, RMDN3, NUDT6, LCE1C, HLA-DQA2, CAMK2N2, KLRD1, EPB41L5, GNA11, PLCB2, RAP2A, ENTR1, HYAL4, SPRR2D, DAB1,
TM4SF20, MST1R, TREH, CDNF, ASH1L, RBP4, SLC22A23, ADD3, CBL, CYP3A5, MED29, ABHD8, NCK1, PFDN1, AP1S1, RWDD2A, DDOST, CAV1, ELK3, BTBD10, EGLN2, SLC7A5, ZNF775, PRODH, H3C14,
ARID1A, NAA40, HDLBP, GZMH, CHST2, CKMT1B, ROCK2, FASLG, EP300, DAD1, UNC5A, SCG5, NUDT16L1, PRKCSH, ZNG1A, RXRB, LYSMD4, FOXN1, MED10, METTL16, NDUFS7, SKP1, IFNG, KIR2DL1, POFUT1,
SLCO3A1, ZNF618, OBSL1, HDX, KIR2DL4, BMS1, HLA-DQA1, HNF1A, CCDC107, NR1D1, RAD23B, CACNA1A, CCDC62, KIR3DP1, AP1AR, PIGH, CARNMT1, TNC, RAD21, GIPR, TRPC6, COMMD3-BMI1, KIR2DL2, BMP2, ALDH1L1,
DLEU7, SRSF8, LCE1B, DUSP14, SNX17, ADRA1D, AP3B1, SLC23A2, DLGAP4, XCR1, NRBP2, LCE1E, SCYL2, KCNN2, TMEM263, EIF1AY, LPCAT3, MXD1, RHPN1, ESYT1, ENTPD5, KLRC4, HSD17B1, CFAP57, KLRC2,
HDHD2, PSME3, MB21D2, PUM3, MGAT5, IFNL2, KIR3DL3, CARMIL2, AKR7A3, GPR176, SETSIP, MYO9A, DTX3L, RIT1, ERGIC3, ITGB1BP1, ZNF346, SCO2, MIA, KCNK7, CTRB2, UBE2D1, ZDHHC13, PRDM4, NTRK3,
POLRMT, CPLX2, QRSL1, ACVR1C, KIR3DS1, PPP1R15A, KIR2DS5, AMOT, CLDN11, SPRR2F, CSNK1E, NMNAT2, B4GALT2, CNPY3, NAV2, CAVIN3, KMT2A, LAG3, ZCCHC4, RANBP2, KLHL2, H3C15, CALCOCO2, EMX1, LCE1F,
M6PR, SEC22A, STAU2, LYRM1

Study: PMC4029819
